ITPRIPL1 (Homo sapiens): relations recorded in curated interaction databases

ITPRIPL1 interacts with ABCA2 (BioGRID) [PMID 33961781]; ADCY9 (BioGRID) [PMID 33961781]; BVES (BioGRID) [PMID 33961781]; C19orf38 (BioGRID) [PMID 33961781]; CACNG4 (BioGRID) [PMID 33961781]; CANX (BioGRID) [PMID 35271311]; CD226 (BioGRID) [PMID 33961781]; CD3E (BioGRID) [PMID 26186194, 33961781]; CD63 (BioGRID) [PMID 33961781]; CDSN (BioGRID) [PMID 32296183]; CHRM3 (BioGRID) [PMID 33961781]; CHST7 (BioGRID) [PMID 33961781]; GPR183 (IntAct/BioGRID) [PMID 26186194, 28514442, 33961781]; GPR21 (BioGRID) [PMID 33961781]; GRAMD1B (BioGRID) [PMID 33961781]; HCST (BioGRID) [PMID 33961781]; HTR2C (IntAct/BioGRID) [PMID 28514442, 33961781]; LPAR2 (BioGRID) [PMID 33961781]; P2RX1 (BioGRID) [PMID 33961781]; P2RY2 (BioGRID) [PMID 33961781]; RASSF1 (BioGRID) [PMID 33961781]; RNF123 (BioGRID) [PMID 29676528]; RTN4 (BioGRID) [PMID 35271311]; S1PR1 (BioGRID) [PMID 33961781]; S1PR4 (BioGRID) [PMID 33961781].
ITPRIPL1 interacts with SGTA (IntAct/BioGRID) [PMID 21516116, 25416956, 32296183]; SGTB (IntAct/BioGRID) [PMID 32296183]; SPINT2 (IntAct/BioGRID) [PMID 26186194, 28514442, 33961781]; STK4 (BioGRID) [PMID 35271311]; TRAF2 (IntAct/BioGRID) [PMID 32296183]; TSPYL1 (BioGRID) [PMID 33961781]; UBQLN1 (IntAct/BioGRID) [PMID 25416956]; UBQLN2 (IntAct/BioGRID) [PMID 32296183]; UBQLN4 (IntAct/BioGRID/HPRD) [PMID 16713569]; VAPA (BioGRID) [PMID 35271311]; VAPB (BioGRID) [PMID 33961781]; VIPR1 (BioGRID) [PMID 33961781].